GO0070245 positive regulation of thymocyte apoptotic process
Rattus norvegicus, miEAA, miRWalk GO mature

microRNAs (5):
- rno-miR-30a-5p
- rno-miR-30b-5p
- rno-miR-30c-5p
- rno-miR-30d-5p
- rno-miR-30e-5p
